WDR43 K562
Homo sapiens, ENCODE eCLIP, as collected in the RBP Gene Set Collection v1.0

Content: genes whose RNA carries reproducible eCLIP peaks of the protein in the named cell line

Bound RNAs (94):
ACBD3, ACIN1, AHNAK, ANP32B, ANP32E, ASIC4, ASNS, ATXN2L, CALR, CBFA2T3, CDK19, CEP295, CLIC1, CRELD1, EEF2, EIF1AX, FAM178B, FASTKD4, FDPS, FLNA, GAS5, GOLGA4, GRAPL-AS1, HNRNPH3, HSPA8,
ICAM5, KPNA4, LAMA5, LINC02476, MIR142HG, MIR663AHG, MRPS31P5, NCAPD2, NCAPG2, NOP58, NUCLEOLIN, NUP214, OAZ1, PCF11, PCGF3-AS1, PNN, RBMX, RC3H2, REPIN1, RPL23A, RPL37, RPL7A, RPS13, SCARNA10, SCARNA2,
SCARNA7, SCARNA9, SEC31A, SEMA4C, SET, SF3B3, SLC6A8, SNHG9, SNORA78, SNORD111, SNORD12B, SNORD14A, SNORD14B, SNORD14D, SNORD20, SNORD24, SNORD37, SNORD3A, SNORD3B-1, SNORD3C, SNORD3D, SNORD42A, SNORD42B, SNORD4B, SNORD61,
SNORD70, SNORD70B, SNORD72, SNORD90, SNRNP70, SRRM2, SRSF1, SRSF5, TAF15, THAP9-AS1, TLE5, TMED9, TRIM44, TRRAP, UBE2K, VEGFA, ZFAS1, ZNF326, ZNF775
